Organism: Homo sapiens
Source: ChEA3 tissue library, other lower GI
Content: genes co-expressed with the factor in samples of this tissue

Co-expressed genes (300):
HIC1, EVA1B, TGFB1I1, BOK, LHPP, SNTA1, C11orf68, SIX5, ADAMTS7, PTMS, PLD3, LRP3, RAB3IL1, ZNF703, SSBP4, NRXN2, NUMBL, RAB34, PPP1R14A, UBXN6, EBF4, NXN, AHDC1, MAGED4B, RTL8C,
MXD4, EFEMP2, AP2A1, GYPC, CLEC11A, NDN, PNMA6A, P3H3, GNL1, MARVELD1, PALM, TRIP6, PCDHGC3, RFNG, CCDC85B, MANBAL, RAMP1, ERI3, PDLIM7, USP11, PRCC, LY6E, PDE4A, PCBP4, B4GALT2,
LMF2, GPC1, CPZ, PDLIM4, ZNF581, FZD2, SF3A2, PEMT, PPP5C, TMEM256-PLSCR3, SNAP47, CD99, EMP3, YIF1A, SYNGR1, TOP1MT, DDAH2, CDC42EP2, RARRES2, NELFB, ZNF358, ISLR, MEPCE, SRM, HCFC1R1,
BRF2, MRPL4, IFITM1, EEFSEC, STMN3, NRM, MEIS3, TCEA2, SAMD11, NAT14, LINC02572, TADA3, CUEDC2, CAVIN3, PNMA8B, SMARCB1, VEGFB, WNT4, COX7A1, PRDX2, NSMF, BIN1, PRAF2, RRAS, KIF26A,
F10, PTPN23, BTBD2, CCDC28B, TBX2, BMP1, RAB24, IGFBP2, DCTN2, PLOD3, KCTD17, IFI27L2, PTDSS2, SORBS3, CTDNEP1, DTX1, PCIF1, DLGAP4, ADISSP, OTUD5, TSPAN4, CCS, FIZ1, MCRIP1, CHPF2,
PIANP, CDIP1, POMGNT2, IFITM3, DPM2, MZT2B, OAF, CDK4, RBP1, DNAJC4, LDOC1, GPR137, SEC61B, RTN4R, SELENOM, COPZ2, MDK, APEX1, AIP, PPIC, LAGE3, FXYD1, GPX7, CLIP3, UBXN1,
LSM10, TCEAL4, FAM89B, PKIG, B3GAT3, NT5DC2, R3HCC1, OLFML3, PLAC9, FGD1, LRPAP1, PTH1R, SLC66A2, HAAO, AKT1S1, MLF2, FOXL2, SNHG32, HOXA10, CD248, SOX12, HOMER3, NACAD, NFKBIL1, AGAP3,
UBE2M, DHPS, CHCHD10, OSBPL5, SLC25A6, RABAC1, C1QTNF1, APBB1, SCAF1, SLC2A8, CZIB, EIF4EBP1, CTSF, TAF6, SNX8, RPS8, ZNF598, ELOF1, RNH1, SMARCD3, DAPK3, THY1, MLST8, ARID5A, PRMT1,
CPNE1, ARF5, COPS6, CMTM3, ACD, STARD3, PRKCSH, CAMK1, RPL29, NUBP2, MAP1LC3A, PCGF2, SERPINF1, SIGMAR1, YIPF3, B3GALT6, HAND2, IFITM2, UROD, NTMT1, TAFA5, IFFO1, PRKACA, TMEM222, POLD2,
CMC4, SCYL1, SEZ6L2, MAN1B1, CYB5R3, RHOG, METRN, ST6GALNAC4, TMED1, MRGPRF, RPS12, B4GALNT4, GET3, OLFM2, UBL7, TMEM59L, ARAF, NPC2, MAP7D3, ERCC1, AEBP1, GPSM1, NDUFAF2, RTL5, KRT10,
NAXE, TRIR, KLHL22, DRAP1, SNX17, TCF7L1, PDLIM2, ECSIT, NPM3, DBN1, A1BG, P3H4, BAD, PLCD1, TMEM39B, DOLK, MAD2L2, RAB11B, MYG1, ADRA2C, TMEM198B, DAXX, POLR2E, FKBP11, PLPP1,
RPL18A, GPS1, ZNF385A, SGTA, TMEM119, CSNK2B, HSD17B14, EMD, GLIPR2, SLC45A1, RTN2, URM1, CALHM2, CUTA, ISOC2, STX10, FSCN1, POLR2F, WBP1, CDC42EP1, TSPAN9, USE1, OXA1L, SHFL, CHST14

Transcription factor: ZNF580 (zinc finger protein 580)
